# Gynandroblastoma

Organism: Homo sapiens
Source: Enrichr library Rare Diseases GeneRIF Gene Lists
Set type: genes associated with a disease
Resource: https://www.ncbi.nlm.nih.gov/gene/about-generif

Genes (139):
- VCP (valosin containing protein)
- CTNNB1 (catenin beta 1)
- CDH3 (cadherin 3)
- NR5A1 (nuclear receptor subfamily 5 group A member 1)
- CALB2 (calbindin 2)
- TLR4 (toll like receptor 4)
- AFP (alpha fetoprotein)
- GJB1 (gap junction protein beta 1)
- CYP11A1 (cytochrome P450 family 11 subfamily A member 1)
- PTEN (phosphatase and tensin homolog)
- TIMP2 (TIMP metallopeptidase inhibitor 2)
- TRIP13 (thyroid hormone receptor interactor 13)
- POU2AF1 (POU class 2 homeobox associating factor 1)
- FOXO3 (forkhead box O3)
- DICER1 (dicer 1, ribonuclease III)
- BSG (basigin (Ok blood group))
- SRY (sex determining region Y)
- INHA (inhibin subunit alpha)
- FOXL2 (forkhead box L2)
- COMT (catechol-O-methyltransferase)
- RPS6KB1 (ribosomal protein S6 kinase B1)
- SGTA (small glutamine rich tetratricopeptide repeat co-chaperone alpha)
- NR5A2 (nuclear receptor subfamily 5 group A member 2)
- AHR (aryl hydrocarbon receptor)
- CDX2 (caudal type homeobox 2)
- PTGS2 (prostaglandin-endoperoxide synthase 2)
- TGFB2 (transforming growth factor beta 2)
- MME (membrane metalloendopeptidase)
- FHL2 (four and a half LIM domains 2)
- AKT1 (AKT serine/threonine kinase 1)
- GHRL (ghrelin and obestatin prepropeptide)
- SMAD1 (SMAD family member 1)
- TGFBR3 (transforming growth factor beta receptor 3)
- KDR (kinase insert domain receptor)
- PHF1 (PHD finger protein 1)
- CXCL8 (C-X-C motif chemokine ligand 8)
- CFLAR (CASP8 and FADD like apoptosis regulator)
- IGFBP4 (insulin like growth factor binding protein 4)
- NFKB1 (nuclear factor kappa B subunit 1)
- GATA4 (GATA binding protein 4)
- TNFSF10 (TNF superfamily member 10)
- MTOR (mechanistic target of rapamycin kinase)
- GDF9 (growth differentiation factor 9)
- SMAD5 (SMAD family member 5)
- FSCN1 (fascin actin-bundling protein 1)
- PDE11A (phosphodiesterase 11A)
- PPARG (peroxisome proliferator activated receptor gamma)
- PROK1 (prokineticin 1)
- INSL3 (insulin like 3)
- RARRES2 (retinoic acid receptor responder 2)
- WT1 (WT1 transcription factor)
- LHCGR (luteinizing hormone/choriogonadotropin receptor)
- PROM1 (prominin 1)
- PDGFRA (platelet derived growth factor receptor alpha)
- NR1H4 (nuclear receptor subfamily 1 group H member 4)
- HENMT1 (HEN methyltransferase 1)
- TKTL1 (transketolase like 1)
- FOXO1 (forkhead box O1)
- BCL2 (BCL2 apoptosis regulator)
- GCLM (glutamate-cysteine ligase modifier subunit)
- FST (follistatin)
- MCFD2 (multiple coagulation factor deficiency 2, ER cargo receptor complex subunit)
- SUZ12 (SUZ12 polycomb repressive complex 2 subunit)
- GHSR (growth hormone secretagogue receptor)
- AMHR2 (anti-Mullerian hormone receptor type 2)
- RET (ret proto-oncogene)
- KRT18 (keratin 18)
- PRMT5 (protein arginine methyltransferase 5)
- PDGFRB (platelet derived growth factor receptor beta)
- FSHR (follicle stimulating hormone receptor)
- SRA1 (steroid receptor RNA activator 1)
- ADM (adrenomedullin)
- SMAD3 (SMAD family member 3)
- AMH (anti-Mullerian hormone)
- BRCA2 (BRCA2 DNA repair associated)
- CCND1 (cyclin D1)
- IDH2 (isocitrate dehydrogenase (NADP(+)) 2)
- CYP17A1 (cytochrome P450 family 17 subfamily A member 1)
- FH (fumarate hydratase)
- TP53 (tumor protein p53)
- PAX8 (paired box 8)
- FOXL1 (forkhead box L1)
- CYP19A1 (cytochrome P450 family 19 subfamily A member 1)
- SALL4 (spalt like transcription factor 4)
- CDKN2A (cyclin dependent kinase inhibitor 2A)
- SOX9 (SRY-box transcription factor 9)
- TFE3 (transcription factor binding to IGHM enhancer 3)
- PDPN (podoplanin)
- JAZF1 (JAZF zinc finger 1)
- H1-5 (H1.5 linker histone, cluster member)
- EGFR (epidermal growth factor receptor)
- GPER1 (G protein-coupled estrogen receptor 1)
- PGR (progesterone receptor)
- CDH2 (cadherin 2)
- IDH1 (isocitrate dehydrogenase (NADP(+)) 1)
- ESR1 (estrogen receptor 1)
- VEGFA (vascular endothelial growth factor A)
- RAB25 (RAB25, member RAS oncogene family)
- HES3 (hes family bHLH transcription factor 3)
- CDKN2D (cyclin dependent kinase inhibitor 2D)
- ARX (aristaless related homeobox)
- KIT (KIT proto-oncogene, receptor tyrosine kinase)
- GSK3B (glycogen synthase kinase 3 beta)
- KRT8 (keratin 8)
- PIWIL1 (piwi like RNA-mediated gene silencing 1)
- ESR2 (estrogen receptor 2)
- TGFA (transforming growth factor alpha)
- SMAD2 (SMAD family member 2)
- FAS (Fas cell surface death receptor)
- NPTN-IT1 (NPTN intronic transcript 1)
- TRIM37 (tripartite motif containing 37)
- CDKN2C (cyclin dependent kinase inhibitor 2C)
- LHB (luteinizing hormone subunit beta)
- MEN1 (menin 1)
- PDGFA (platelet derived growth factor subunit A)
- SFN (stratifin)
- SMARCA4 (SWI/SNF related BAF chromatin remodeling complex subunit ATPase 4)
- IGF1R (insulin like growth factor 1 receptor)
- ZBTB16 (zinc finger and BTB domain containing 16)
- GJA1 (gap junction protein alpha 1)
- STK11 (serine/threonine kinase 11)
- ERBB2 (erb-b2 receptor tyrosine kinase 2)
- BRCA1 (BRCA1 DNA repair associated)
- IL6 (interleukin 6)
- PKM (pyruvate kinase M1/2)
- CDH1 (cadherin 1)
- KRAS (KRas proto-oncogene, GTPase)
- PMS2 (PMS1 homolog 2, mismatch repair system component)
- PTGDS (prostaglandin D2 synthase)
- WDR77 (WD repeat domain 77)
- MIR27A (microRNA 27a)
- AZIN2 (antizyme inhibitor 2)
- CYP1A1 (cytochrome P450 family 1 subfamily A member 1)
- PRKAR1A (protein kinase cAMP-dependent type I regulatory subunit alpha)
- MAMLD1 (mastermind like domain containing 1)
- YAP1 (Yes1 associated transcriptional regulator)
- ZFPM2 (zinc finger protein, FOG family member 2)
- STAR (steroidogenic acute regulatory protein)
- PAPPA (pappalysin 1)
